hypertrophic cardiomyopathy 17
Drosophila melanogaster, Alliance of Genome Resources disease annotations

A familial hypertrophic cardiomyopathy that has material basis in heterozygous mutation in the junctophilin gene (JPH2) on chromosome 20q12.

Identifier: DOID:0110323
Synonyms: cardiomyopathy familial hypertrophic 17; CMH17
Parent terms: is a familial hypertrophic cardiomyopathy
Evidence codes: IEA electronic annotation

Associated genes (1):
- jp (junctophilin): implicated via orthology, IEA based on JPH2 (Hsa)
